ferric-chelate reductase activity
Candida dubliniensis CD36, Gene Ontology annotations

Catalysis of the reaction: 2 Fe3+-chelate + electron donor = 2 Fe2+-chelate + electron acceptor.

Identifier: GO:0000293
Synonyms: ferric chelate reductase activity; iron chelate reductase activity
Parent terms: is a ferric iron reductase activity
Aspect: molecular function
Evidence codes: IEA electronic annotation

Genes annotated directly (1):
- FRP1 (Frp1p): enables, IEA
